Set: PHLDB3
Species: Homo sapiens
Database: Harmonizome dataset Pathway Commons Protein-Protein Interactions
Description: pleckstrin homology-like domain, family B, member 3.  (NCBI Entrez Gene Database, 653583)
Link: http://www.ncbi.nlm.nih.gov/gene/653583
Set type: interacting protein
Association: protein-protein associations from low-throughput or high-throughput protein-protein interaction data
Measurement: association by data aggregation

Genes (30):
ACOT8, ACP1, CCT2, CCT3, CCT4, CCT6A, CCT8, CDC37, EEF1A1, EEF1A1P5, EEF1A2, HNRNPH1, HNRNPH2, HNRNPUL1, HSP90AA1, HSP90AB1, IRS4, LGALS3BP, PRDX1, PRDX4, RPS16, RPS18, RPS3, SIRT1, SLC25A5,
SLC25A6, SYNE1, TCP1, TUBB, UBC
